16541107-Table1
Homo sapiens, Harmonizome dataset GeneSigDB Published Gene Signatures

Study: PMID:16541107
Link: http://genesigdb.org/genesigdb/signaturedetail.jsp?signatureId=16541107-Table1
Set type: PubMedID
Association: gene-PubMedID associations by PubMedID of publication reporting gene signature
Measurement: association by data aggregation

Genes (17):
- CD109 (CD109 molecule)
- KRT19 (keratin 19)
- EIF2S1 (eukaryotic translation initiation factor 2 subunit alpha)
- ATP1B1 (ATPase Na+/K+ transporting subunit beta 1)
- COL5A1 (collagen type V alpha 1 chain)
- ALCAM (activated leukocyte cell adhesion molecule)
- AMIGO2 (adhesion molecule with Ig like domain 2)
- IL7R (interleukin 7 receptor)
- CD44 (CD44 molecule (IN blood group))
- CD24P4 (CD24 molecule pseudogene 4)
- CLIC3 (CLIC family member 3)
- FXYD5 (FXYD domain containing ion transport regulator 5)
- IGF2BP3 (insulin like growth factor 2 mRNA binding protein 3)
- MCAM (melanoma cell adhesion molecule)
- CADM1 (cell adhesion molecule 1)
- MMP1 (matrix metallopeptidase 1)
- LUM (lumican)
